PMC3168677__F2
Homo sapiens, Harmonizome dataset PFOCR Pathway Figure Associations 2023

MicroRNAs in Rheumatoid Arthritis (Pathway Figure Optical Character Recognition, )

Study: PMC3168677
Link: https://pfocr.wikipathways.org/figures/PMC3168677__F2.html
Set type: pathway

Genes (8):
TRAF6 TLR4 IRAK4 TLR2 IRAK1 MYD88 TLR6 IL6
